# Psychogenic and somatoform disorders

Organism: Homo sapiens
Source: Enrichr library PheWeb 2019
Set type: genes mapped to variants associated with a trait
Resource: http://pheweb.sph.umich.edu/

Genes (18):
- RBMS3 (RNA binding motif single stranded interacting protein 3)
- VRK2 (VRK serine/threonine kinase 2)
- TXNRD2 (thioredoxin reductase 2)
- POU3F1 (POU class 3 homeobox 1)
- TLE1 (TLE family member 1, transcriptional corepressor)
- CHRM2 (cholinergic receptor muscarinic 2)
- AMY1C (amylase alpha 1C)
- LZTS1 (leucine zipper tumor suppressor 1)
- NARS2 (asparaginyl-tRNA synthetase 2, mitochondrial)
- KCNQ2 (potassium voltage-gated channel subfamily Q member 2)
- CDH6 (cadherin 6)
- DGKB (diacylglycerol kinase beta)
- RORA (RAR related orphan receptor A)
- BICD1 (BICD cargo adaptor 1)
- RP11-62N21.1
- CHRNA4 (cholinergic receptor nicotinic alpha 4 subunit)
- IFNE (interferon epsilon)
- HAO2 (hydroxyacid oxidase 2)
